# skeletal muscle tissue regeneration

Organism: Bos taurus
Source: Gene Ontology annotations
Aspect: biological process
Evidence codes: IEA electronic annotation; ISS sequence or structural similarity

The regrowth of skeletal muscle tissue to repair injured or damaged muscle fibers in the postnatal stage.

Genes annotated directly (4):
- CFLAR (CASP8 and FADD like apoptosis regulator): involved in, IEA
- GJA1 (gap junction protein alpha 1): involved in, ISS
- HDGFL2 (HDGF like 2): involved in, IEA
- MSTN (myostatin): involved in, IEA

Further genes annotated to more specific terms (7):
- ANXA1 (annexin A1)
- CD81 (CD81 molecule)
- CD9 (CD9 molecule)
- IGF1 (insulin like growth factor 1)
- PTGFRN (prostaglandin F2 receptor inhibitor)
- SELENON (selenoprotein N)
- TMEM182 (transmembrane protein 182)

Identifier: GO:0043403
Parent terms: is a tissue regeneration
Child terms with annotated genes: skeletal muscle satellite cell maintenance involved in skeletal muscle regeneration (2); myoblast migration involved in skeletal muscle regeneration (2); myotube differentiation involved in skeletal muscle regeneration (4)
